microRNA set: sequestering of BMP in extracellular matrix
Species: Mus musculus
Database: miEAA, miRPathDB GO Biological process mature

microRNAs (2):
mmu-miR-133a-3p, mmu-miR-133b-3p
